# podosome

Organism: Homo sapiens
Source: Harmonizome dataset GO Cellular Component Annotations 2015
Set type: cellular component

An actin-rich adhesion structure characterized by formation upon cell substrate contact and localization at the substrate-attached part of the cell, contain an F-actin-rich core surrounded by a ring structure containing proteins such as vinculin and talin, and have a diameter of 0.5 mm. (Gene Ontology, GO_0002102)

Genes (22):
ADAM8, LCP1, SVIL, VCAM1, TPM3, SH3GL1, CTTN, FERMT3, LPXN, KIF9, WDR1, DBNL, HNRNPK, SH3PXD2A, ACTR3, PTPN12, BIN2, AFAP1L1, RHOU, GSN, SH3PXD2B, TPM4

Link: http://amigo.geneontology.org/amigo/term/GO:0002102
